Organism: Mus musculus
Source: PathWhiz, Enrichment Map gene sets
Note: members projected from human orthologs

Genes (8):
Gnaq Gnb1 Gng2 Hrh1 Itpr1 Nfkb1 Plcb1 Prkcb

Pathway: Terfenadine H1-Antihistamine Action
Identifier: PW061157
